# Childhood-onset Steinert myotonic dystrophy

Organism: Homo sapiens
Source: Orphanet rare diseases and associated genes

Associated genes (1):
- DMPK (DM1 protein kinase): disease-causing germline mutation(s), PMID:31326502

Identifier: ORPHA:589824
Parent terms: is a Steinert myotonic dystrophy; is a Rare syndromic intellectual disability without multiple congenital anomalies/dysmorphic syndrome
